microRNA set: SPAG7
Species: Homo sapiens
Database: miEAA, NPInter mature

microRNAs (6):
hsa-miR-185-3p, hsa-miR-214-5p, hsa-miR-221-3p, hsa-miR-4306, hsa-miR-4644, hsa-miR-615-3p
